Organism: Homo sapiens
Source: miEAA, miRWalk GO mature

microRNAs (116):
- hsa-let-7a-5p
- hsa-miR-320a-3p
- hsa-miR-33a-5p
- hsa-miR-214-3p
- hsa-miR-200a-3p
- hsa-miR-137-3p
- hsa-miR-760
- hsa-miR-935
- hsa-miR-148b-3p
- hsa-miR-193b-3p
- hsa-miR-124-3p
- hsa-miR-182-5p
- hsa-miR-98-5p
- hsa-miR-132-3p
- hsa-miR-608
- hsa-miR-15a-5p
- hsa-miR-15b-5p
- hsa-miR-30c-2-3p
- hsa-miR-335-5p
- hsa-miR-92b-3p
- hsa-miR-29b-3p
- hsa-miR-29c-3p
- hsa-miR-16-5p
- hsa-let-7b-5p
- hsa-miR-99a-3p
- hsa-miR-363-3p
- hsa-miR-26b-5p
- hsa-miR-23a-3p
- hsa-miR-361-5p
- hsa-miR-21-5p
- hsa-miR-27b-3p
- hsa-miR-146a-5p
- hsa-miR-877-5p
- hsa-miR-151a-5p
- hsa-miR-421
- hsa-miR-93-5p
- hsa-miR-106b-5p
- hsa-miR-877-3p
- hsa-miR-92a-1-5p
- hsa-miR-29a-3p
- hsa-miR-197-3p
- hsa-miR-1-3p
- hsa-miR-195-5p
- hsa-miR-30a-5p
- hsa-miR-92a-3p
- hsa-miR-296-3p
- hsa-miR-484
- hsa-miR-22-3p
- hsa-miR-30e-5p
- hsa-miR-340-5p
- hsa-miR-101-3p
- hsa-miR-20a-5p
- hsa-miR-19b-3p
- hsa-miR-23b-3p
- hsa-miR-181a-5p
- hsa-miR-223-3p
- hsa-miR-221-3p
- hsa-miR-128-3p
- hsa-miR-1301-3p
- hsa-let-7e-5p
- hsa-miR-18a-5p
- hsa-miR-24-3p
- hsa-miR-27a-3p
- hsa-miR-205-5p
- hsa-miR-142-3p
- hsa-miR-30b-5p
- hsa-miR-34a-5p
- hsa-miR-19a-3p
- hsa-miR-224-5p
- hsa-miR-10a-5p
- hsa-miR-331-3p
- hsa-miR-122-5p
- hsa-miR-183-5p
- hsa-miR-9-5p
- hsa-miR-589-3p
- hsa-miR-15b-3p
- hsa-miR-148a-3p
- hsa-miR-100-5p
- hsa-miR-320b
- hsa-miR-330-3p
- hsa-miR-155-5p
- hsa-miR-17-5p
- hsa-miR-93-3p
- hsa-miR-96-5p
- hsa-miR-186-5p
- hsa-miR-451a
- hsa-miR-200b-3p
- hsa-miR-30d-5p
- hsa-miR-455-5p
- hsa-miR-769-5p
- hsa-miR-192-5p
- hsa-let-7c-5p
- hsa-miR-423-5p
- hsa-miR-125a-5p
- hsa-miR-615-3p
- hsa-miR-216a-5p
- hsa-miR-196a-5p
- hsa-miR-324-5p
- hsa-miR-99a-5p
- hsa-miR-425-5p
- hsa-miR-375-3p
- hsa-miR-185-5p
- hsa-miR-130b-3p
- hsa-miR-106a-5p
- hsa-miR-103a-3p
- hsa-let-7g-5p
- hsa-miR-18a-3p
- hsa-miR-30c-5p
- hsa-miR-744-5p
- hsa-miR-140-3p
- hsa-miR-324-3p
- hsa-miR-215-5p
- hsa-miR-26a-5p
- hsa-miR-149-5p
- hsa-miR-125b-5p
- hsa-miR-7-5p

microRNA set: GO0006184 gtp catabolic process
